Transcription factor: ZNF547 (zinc finger protein 547)
Species: Homo sapiens
Database: ChEA3 tissue library, breast
Content: genes co-expressed with the factor in samples of this tissue

Co-expressed genes (300):
OPN1MW RP11-142L1.3 FOXD4L3 OR5M9 SLC5A9 CH17-128G5.1 AC005336.5 CTD-2355J17.2 RP11-123C5.5 NPRL2 WFDC1 TCP10L2 RHOXF2B ARIH2 SNX29P1 PLCE1P1 SPATA19 RP11-434J24.2 ITK RP11-12D5.2 POU3F4 POU5F1P6 RP11-366M4.17 TEX13C RP3-380C13.2
RP11-572H4.1 LLNLR-271C9.1 CLDND2 CTD-2057J6.1 ASS1P11 OR52B3P AC139712.2 CTC-457E21.7 RP11-577N1.2 SIGLECL1 ARL13A RP11-14C10.2 GAL3ST3 FAM90A8 MTCO1P49 RPS6P12 ZNF123P RP11-48B3.2 AC073143.1 COPS5P1 MTND2P7 RP11-413E6.2 RP11-63E5.1 TRPC5 RP3-378P9.1
NENFP1 RP11-678D18.1 OR2F2 NBPF22P RP11-80I15.1 RP11-83M16.1 CICP8 OR4K1 PHB1P17 FAM90A25P RP11-622C24.1 AC006133.7 IGHVII-65-1 AF241726.2 RP11-655M14.14 NPAP1P4 HNRNPABP1 JKAMPP1 RP11-79L9.2 RP11-598O8.1 RPL35AP CTC-360J11.4 CTC-471J1.10 RP11-540B6.2 STX8
OR4A11P CINP RP11-170N16.1 RP3-378P9.2 ZNF80 RP11-548K12.5 GAS2L1P2 RP11-114M5.3 VSIG8 SOD1P2 KB-1683C8.1 RP11-748L13.2 RP11-19P22.7 ALPG TCP10L SETP6 POU5F1 LDLRAD1 RP4-663N10.2 TEX38 AVPR1B PRSS54 NPIPA5 LMO7DN RP11-597A11.4
ACTRT2 IGKV2D-19 C16orf46 CTC-303L1.1 NPHS2 SLC39A2 RP11-107P7.1 PYHIN5P EIF4A2P5 ACOXL OR55B1P RSL24D1P5 DNAJB5 RP11-267M23.6 NOA1 IGHVII-49-1 CTA-150C2.20 OR1J4 SETP20 GOLGA2P9 FAM47DP RP11-435I3.1 RPS8P3 KCNJ13 RP11-823P9.3
ST13P10 PRDX3P1 NACAP6 OR5W2 ZIK1 SLC22A24 MRPL2 RP11-435F13.2 ST13P12 TATDN2 RPL23AP34 TRAV17 RPL35AP3 RPL12P8 MBL1P DUSP8P1 RPL21P6 AZGP1P2 U82671.8 EPO RP11-11M20.2 OR10S1 RPL7P46 CDC42P4 AC096579.13
CH507-236L23.4 PPP1R2P6 RP11-490K7.4 BLACE KRT82 FBXL9P RP11-308D16.1 RP11-218D6.3 TCEA1P1 ATP4A TTC16 FUT2BP OR56A5 RP11-456J20.2 MRPS36P5 OR10A6 GLYCAM1 KRTAP5-6 RP11-640I15.2 RP11-66C24.1 RP11-180P8.5 ZNF575 RP11-476I15.6 AC127383.1 RPL31P41
OLIG2 ENPP7P1 PTPRH GARIN3 MAGEB10 GPR83 PSMA2P1 CH25H ULK4P1 PDE4C SMTNL2 AC010980.2 RP11-39H3.1 FRG2 CH17-125A10.1 DPRXP4 RPL7L1P13 AC005229.7 RP11-1O7.1 CFAP73 C3orf49 PEBP1P3 LAT RP13-279N23.2 CIBAR1P2
SLITRK1 RP11-428O23.1 GXYLT1P1 ZNF965P NF1P12 CYCSP20 TTC29 CFAP300 DRC11L RP11-698E18.1 PGA5 RP11-597A11.3 OR1D2 CNTN2 EMC9 TBX20 TMEM151B TOMM22 DNAAF10 AC097711.1 RP11-690C23.3 RP11-548K12.7 RP11-109L13.1 RP11-167N24.3 ARID3C
RP11-114M5.1 DIS3L2P1 OR4C7P RP11-240B13.2 DNAJC18 ZNF415 PARP12 PURA ABCC12 SWSAP1 AC008427.2 FP325331.1 GAPDHP23 ZNF555 DMC1 RNASEH2C RPSAP46 BMS1P16 SV2C RP11-775B15.3 BMS1P8 OR5G5P PEAK3 TMEM239 PPP1R26P3
RPL3P1 TMEM235 RP11-420L9.2 MRPL2P1 FCF1P9 OR10X1 PPP1R26P5 OR51B8P RP11-401N16.2 IL12B ZNF688 RP11-466G12.2 GAPDHP15 RP11-147I3.1 CDNF RPL17P40 RP11-440I14.4 FAM90A28P PKP4P1 RP11-129H15.1 AC062016.1 C3orf85 ASS1P7 AXDND1 TPT1P6
RP11-63N3.2 SNRPGP16 PRAMEF34P RP11-436J20.1 RP11-861L17.2 OR52L1 CTD-3073N11.7 IGKV3-34 IGKV3D-34 GNAI2P2 MTND1P31 AC073465.2 AC018463.5 RP11-311P8.2 RP11-24M17.5 RP11-707E21.1 SNX18P5 RP4-736I12.1 RP11-188P8.3 TRIM21 ZSWIM5P2 AC000362.1 AC138035.3 TAS2R41 NODAL
